Organism: Homo sapiens
Source: Human Phenotype Ontology gene annotations

Genes with this phenotype in their diseases (3):
- EMD (emerin): Emery-Dreifuss muscular dystrophy 1, X-linked (OMIM:310300, 1/1)
- NPPA (natriuretic peptide A): atrial standstill 2 (OMIM:615745)
- SCN5A (sodium voltage-gated channel alpha subunit 5): sick sinus syndrome 1 (OMIM:608567)

Phenotype: Absent P wave
The P wave that normally precedes each QRS complex by a fixed PR interval of 120 to 200 milliseconds is not present.
Identifier: HP:0033122
Synonyms: Absence of P wave on electrocardiography
Parent terms: is a Abnormal P wave
